Organism: Homo sapiens
Source: ChEA3 tissue library, liver
Content: genes co-expressed with the factor in samples of this tissue

Co-expressed genes (300):
LPAR4, RP4-583P15.15, TMEM238, TTC36, DDTL, IGFALS, CXCL2, C8orf82, RP11-635O16.1, ZPR1, GNMT, SINHCAFP3, ENDOG, FAM133DP, PPP1R1A, ASPDH, AMBP, EVA1A, TMEM82, ALDH2, RBP4, LCAT, IL27, GGACT, ANGPTL6,
HGFAC, PRRG3, ARMC5, ECI1, CHD5, SMIM19, INS-IGF2, SLCO1B3, HAGH, ACADS, LDHD, MAP1LC3A, GADD45G, SLC27A5, A1BG, BCHE, NCALD, GRHPR, CYP1A2, MGMT, QDPR, LRRC69, PRR18, CTA-215D11.4, MCEE,
AC254788.1, MACROD1, RP11-38O23.4, FTCD, GSTZ1, SPSB3, APOA5, FXYD1, ADK, PXMP2, CD14, HAAO, RP4-583P15.14, HSD11B1, CFHR2, CMBL, TEX30, CYP27A1, PFN3, FAAH, AKR7A3, FGF23, CDY7P, HEY2, PROC,
MTND6P33, ARMC6, ADI1, SLC66A2, ACADL, NCAM2, USP12PY, INSIG1, RP11-175P13.3, SMIM14, OAF, LRRC37A7P, PGGT1BP1, RP11-285M22.2, DHRS12, F12, GLYAT, MPLKIP, CYB5A, CASP1P1, CBS, NEUROD2, FDX1, RBP5, ALKBH7,
KHK, IL17RC, DGCR6L, PHYHD1, PGLYRP2, PSG2, FUOM, HOGA1, TRPM8, ACBD4, C16orf86, RP11-701P16.3, HSD17B8, OR2M3, ADH1C, EPHX2, KRT17P8, GCDH, ISOC2, DNAJC17, MTHFS, GPD1, CFHR3, TCEA3, RCL1,
CMTM8, ETFRF1, NEU4, KCNN2, MTARC2, RP11-160C18.5, ECHS1, AKR1C4, SERPINC1, LECT2, NIT2, IVD, NEUROD1, CCDC152, HADH, PDXP, SLC25A15, MAT1A, CLDN14, NAGS, PHYH, PAOX, PEX11G, ABHD14B, CYP2D7,
SLC22A1, PTMS, CYP4F12, CHPT1, PEMT, AZGP1, USP9YP28, ATXN7L1, CTD-2651B20.5, SEC14L2, PRODH2, TKFC, DHRS1, CIDEB, FCGRT, BCKDHB, TMEM220, ISOC1, SLC25A18, DNAJC25, KCNJ8, CFHR4, AMT, EFHD1, MTARC1,
AIG1, DHRS4, SELENOO, HPR, ESPNP, CRLS1, HPN, ITIH1, FOLH1B, CYP4F2, SARDH, CRYL1, CYP39A1, CHST7, PON1, CBLN4, MASP2, SLC25A47, KCNJ3, GCSH, DMRTA1, ECHDC3, CLEC4G, ESPN, ALB,
PON3, FAHD2A, ACY3, RUNDC3B, SDC2, ACOX2, ASB9, LIME1, CDHR5, SHF, HMGCL, NAPRT, LEAP2, AADAT, DAO, CEBPD, SDHD, NAAA, HSD17B6, HHEX, IDNK, ASPG, APOC1P1, CYP4A11, AKR1D1,
APOC4, GLYCTK, PIPOX, SRD5A2, CYP3A4, PGM1, RAMP3, RP11-377H23.1, NHERF2, GAMT, BOK, BHMT2, DNASE1L3, AGMO, UPB1, OGDHL, XKRYP1, XKRYP2, INO80B-WBP1, HMGCS2, ADRA2B, SLC25A10, RPS20P32, EXOC3L4, TTPA,
OR13D2P, GBA3, ACOT2, DPYS, RILP, PDK2, SERPINA4, CAT, BDH2, GCAT, ALDH1L1, APOA1, BCKDK, SMDT1, CYP4A22, DGAT2, CRADD, NKIRAS1, DNAJC19, RORC, CCDC106, ACAA1, OCEL1, CDK5P1, DCXR,
CCS, NAT2, SCP2, PARP3, SIGIRR, TDO2, RP11-959F10.6, APOF, CDO1, MSRB1, RGN, FAM149A, CRY2, NFIA, ECI2, NR0B2, ADHFE1, SULT1A2, PLIN1, LYSMD2, GULOP, PECR, ADH4, PLIN5, GALK1

Transcription factor: BHLHA9 (basic helix-loop-helix family member a9)
